# interhyoideus

Organism: Danio rerio
Source: ZFIN single-gene phenotypes, by affected structure or process
Aspect: zebrafish anatomy

Is a ventral paired hyoid muscle that has attachment sites on the basihyal and the posterior end of the ceratohyals and functions in jaw opening.

Genes whose perturbation gives this phenotype (15):
- cyp26b1 (cytochrome P450 family 26 subfamily B member 1): (determination of muscle attachment site decreased process quality) cyp26b1<b1024/b1024>; au101Tg; y1Tg ZDB-PUB-171212-10
- edn1 (endothelin 1): (physical object quality) edn1<tf216b/tf216b> ZDB-PUB-000824-27; (decreased length) edn1<tf216b/tf216b> ZDB-PUB-000824-27
- ext2 (exostosin glycosyltransferase 2): (shortened) ext2<to273b/to273b> ZDB-PUB-140513-351; (increased width) ext2<to273b/to273b> ZDB-PUB-140513-351
- gdf3 (growth differentiation factor 3): (absent) gdf3<fb20a/fb20a> ZDB-PUB-180802-10
- hel: (displaced) hel<tg287/tg287> ZDB-PUB-140224-11
- hspb1 (heat shock protein family B (small) member 1): (decreased thickness) WT + MO1-hspb1 ZDB-PUB-130124-16; (muscle cell decreased size) WT + MO1-hspb1 ZDB-PUB-130124-16; (regulation of myofibril size disrupted) WT + MO1-hspb1 ZDB-PUB-130124-16
- mef2ca (myocyte enhancer factor 2ca): (structure) mef2ca<b1086/b1086> ZDB-PUB-191204-12
- myo18b (myosin XVIIIB): (spatial pattern) myo18b<to27c/to27c> (AB) ZDB-PUB-161124-8
- psmb1 (proteasome 20S subunit beta 1): (decreased size) psmb1<hi2939Tg/hi2939Tg> ZDB-PUB-240823-2
- ric1 (RIC1 homolog, RAB6A GEF complex partner 1): (position) ric1<m641/m641> (AB) ZDB-PUB-200115-5; (shortened) ric1<m641/m641> (AB) ZDB-PUB-200115-5; (shortened) ric1<m713/m713> (AB) ZDB-PUB-200115-5; 3 more
- scxa (scleraxis bHLH transcription factor a): (tendon malformed) scxa<kg170/kg170> (AB) ZDB-PUB-190518-9; (skeletal muscle cell mislocalised) scxa<kg170/kg170> (AB) ZDB-PUB-190518-9
- smyd1b (SET and MYND domain containing 1b): (decreased amount) smyd1b<sa15678/sa15678> ZDB-PUB-210508-1; (decreased distribution) smyd1b<sa15678/sa15678> ZDB-PUB-210508-1
- tbx1 (T-box transcription factor 1): (absent) tbx1<tu285/tu285> ZDB-PUB-180802-10
- tcf21 (transcription factor 21): (hypoplastic) tcf21<sk1/sk1>; pd37Tg; zf13Tg ZDB-PUB-151228-1
- tln1 (talin 1): (I band absent) tln1<hi3093Tg/hi3093Tg>; cz3327Tg ZDB-PUB-180502-4; (A band absent) tln1<hi3093Tg/hi3093Tg>; cz3327Tg ZDB-PUB-180502-4; (Z disc absent) tln1<hi3093Tg/hi3093Tg>; cz3327Tg ZDB-PUB-180502-4; 1 more

Identifier: ZFA:0007051
Synonyms: interhyal; ventral interhyoidei; ventral interhyoideus
Parent terms: is a hyoid muscle
